Organism: Saccharomyces cerevisiae S288C
Source: Gene Ontology annotations
Aspect: biological process
Evidence codes: IBA biological aspect of ancestor; IEA electronic annotation; IGI genetic interaction; IMP mutant phenotype

Genes annotated directly (7):
- END3 (End3p): involved in, IMP PMID:10594004
- PAN1 (actin cytoskeleton-regulatory complex protein PAN1): involved in, IMP PMID:10594004
- UTR2 (chitin transglycosylase UTR2): involved in, IEA
- ECM9 (Ecm9p): acts upstream of or within, IMP (part of regulation of cell division; part of cellular response to osmotic stress) PMID:39415825
- CWH43 (Cwh43p): involved in, IGI with PKC1 PMID:11427965
- CRH1 (transglycosylase): involved in, IEA
- SLA1 (cytoskeletal protein-binding protein SLA1): involved in, IMP PMID:10594004

Genes annotated directly: involved in, IBA (4):
BGL2, SCW10, SCW11, SCW4

Complexes and other annotated entities (1):
- PAN1 actin cytoskeleton-regulatory complex: involved in, IMP PMID:10594004

Further genes annotated to more specific terms (179):
ACK1, ACT1, ADY3, AMA1, ARP2, BAR1, BIT61, BPH1, CCW12, CCW14, CDA1, CDA2, CHS3, CHS5, CIS3, CMP2, CNA1, CRR1, CSR2, CWP1, CWP2, DAN1, DAN4, DIT1, DIT2,
DON1, DTR1, ECM33, EMW1, ERI1, EXG1, EXG2, FAT3, FKS1, FKS3, FMP45, GAA1, GAB1, GAS1, GAS2, GAS3, GAS4, GAS5, GIP1, GPI1, GPI14, GPI15, GPI16, GPI17, GPI18,
GPI19, GPI2, GPI8, GSC2, HKR1, HLR1, HPF1, HRD1, HSP150, INA1, IRC18, IRE1, IRS4, KIC1, KNH1, KRE1, KRE6, KRE9, KTR6, KTR7, LDO16, LDS1, LDS2, LOH1, LRE1,
LST8, MHP1, MID2, MKC7, MSB2, MTL1, MUM3, MYO3, MYO5, NCA3, NCW2, OSW1, OSW2, OSW7, PAU1, PAU10, PAU11, PAU12, PAU13, PAU14, PAU15, PAU16, PAU17, PAU18, PAU19,
PAU2, PAU20, PAU21, PAU22, PAU23, PAU24, PAU3, PAU4, PAU5, PAU6, PAU8, PAU9, PBN1, PFS1, PGA1, PHO85, PIR1, PIR3, PIR5, PST1, PUN1, QDR1, QDR3, RHO1, RHO2,
RPS9A, RRT12, RRT8, SBE2, SBE22, SED1, SHE10, SIM1, SKG1, SKN1, SLG1, SMK1, SNF1, SOD1, SPI1, SPO73, SPO75, SPO77, SPS1, SPS100, SPS2, SPS22, SPT14, SRL1, SSP1,
SSP2, SUN4, SUR7, SVP26, SWM1, TAX4, TCO89, TEP1, TIP1, TIR1, TIR2, TIR3, TIR4, TOR1, TSC11, TUS1, UBC7, UTH1, VPS54, WSC2, YGP1, YNL194C, YPS1, YPS3, YPS6,
YPS7, YVH1, ZEO1, ZRG8

GO term: cell wall organization
A process that results in the assembly, arrangement of constituent parts, or disassembly of the cell wall, the rigid or semi-rigid envelope lying outside the cell membrane of plant, fungal and most prokaryotic cells, maintaining their shape and protecting them from osmotic lysis.
Identifier: GO:0071555
Synonyms: cell wall organisation; cell wall organisation in other organism; cell wall organization at cellular level; cell wall organization in other organism; cellular cell wall organisation; cellular cell wall organization
Parent terms: is a external encapsulating structure organization; is a cell wall organization or biogenesis
Child terms with annotated genes: fungal-type cell wall organization (184); cell wall assembly (53)
